Organism: Danio rerio
Source: Gene Ontology annotations
Aspect: biological process
Evidence codes: IMP mutant phenotype

Genes annotated directly (2):
- rbm7 (RNA binding motif protein 7): acts upstream of or within, IMP PMID:27193168
- stub1 (STIP1 homology and U-Box containing protein 1): acts upstream of or within, IMP PMID:34630034

GO term: cerebellar Purkinje cell layer structural organization
The process that contributes to the act of creating the structural organization of the cerebellar Purkinje cell layer. This process pertains to the physical shaping of a rudimentary structure. The Purkinje cell layer lies just underneath the molecular layer of the cerebellar cortex. It contains the neuronal cell bodies of the Purkinje cells that are arranged side by side in a single layer. Candelabrum interneurons are vertically oriented between the Purkinje cells. Purkinje neurons are inhibitory and provide the output of the cerebellar cortex through axons that project into the white matter. Extensive dendritic trees from the Purkinje cells extend upward in a single plane into the molecular layer where they synapse with parallel fibers of granule cells.
Identifier: GO:0021693
Synonyms: cerebellar Purkinje cell layer structural organisation
Parent terms: is a anatomical structure arrangement; part of cerebellar Purkinje cell layer morphogenesis; part of cerebellar cortex structural organization
